Phenotype: development of animal secondary sexual characteristics
Species: Danio rerio
Database: ZFIN single-gene phenotypes, by affected structure or process
Description: The process whose specific outcome is the progression of the secondary sexual characteristics over time, from their formation to the mature structures. In mammals, examples include growth of axillary, chest, and pubic hair, voice changes, testicular/penile enlargement, breast development and menstrual periods. Development occurs in response to sex hormone secretion.
Identifier: GO:0045136
Synonyms: development of secondary sexual characteristics; development of secondary sexual characteristics, sensu Metazoa
Parent terms: is a developmental process involved in reproduction; part of multicellular organism development; part of sex differentiation
Child terms with annotated genes: development of animal secondary male sexual characteristics (1)
Aspect: biological process

Genes whose perturbation gives this phenotype (1):
- ar (androgen receptor): (decreased occurrence) ar<sh516/sh516> ZDB-PUB-200111-1

Further genes annotated to more specific terms (1):
fdx1b
